Organism: Homo sapiens
Source: Harmonizome dataset GO Cellular Component Annotations 2015
Set type: cellular component

Genes (22):
- ADORA1 (adenosine A1 receptor)
- BSN (bassoon presynaptic cytomatrix protein)
- ERC2 (ELKS/RAB6-interacting/CAST family member 2)
- FZD3 (frizzled class receptor 3)
- GPER1 (G protein-coupled estrogen receptor 1)
- GRM7 (glutamate metabotropic receptor 7)
- NTRK2 (neurotrophic receptor tyrosine kinase 2)
- NUFIP1 (nuclear FMR1 interacting protein 1)
- PPFIA1 (PPFI scaffold protein A1)
- PPFIA2 (PPFI scaffold protein A2)
- PPFIA3 (PPFI scaffold protein A3)
- PPFIA4 (PPFI scaffold protein A4)
- RIMS1 (regulating synaptic membrane exocytosis 1)
- RIMS2 (regulating synaptic membrane exocytosis 2)
- RIMS3 (regulating synaptic membrane exocytosis 3)
- RIMS4 (regulating synaptic membrane exocytosis 4)
- SLC17A7 (solute carrier family 17 member 7)
- SV2A (synaptic vesicle glycoprotein 2A)
- SYP (synaptophysin)
- UNC13A (unc-13 homolog A)
- UNC13B (unc-13 homolog B)
- UNC13C (unc-13 homolog C)

Gene set: presynaptic active zone
A specialized region of the plasma membrane and cell cortex of a presynaptic neuron; encompasses a region of the plasma membrane where synaptic vesicles dock and fuse, synaptic vesicles, and a specialized cortical cytoskeletal matrix. (Gene Ontology, GO_0048786)
Link: http://amigo.geneontology.org/amigo/term/GO:0048786
